Set: abnormal outflow tract development
Species: Mus musculus (genes given as human orthologs)
Database: Harmonizome dataset MPO Gene-Phenotype Associations
Description: anomaly in the development of the common arterial trunk that forms the aorta and pulmonary artery and the ventricular outflow regions (Mammalian Phenotype Ontology, MP_0006126)
Link: http://www.informatics.jax.org/searches/Phat.cgi?id=MP:0006126
Set type: phenotype
Association: gene-phenotype associations from phenotyping studies of knockout mice
Measurement: association by various assays depending on phenotype

Genes (99):
ACKR3, ACVR2B, ADAM19, ALDH1A2, ATE1, ATMIN, BMP10, BMPR2, CC2D2A, CDH5, CERT1, CFC1, CFL1, CHD7, CHRD, CITED2, DVL2, DVL3, ECE1, EDNRA, EFNA1, ELP1, ENG, FBLN1, FGF19,
FGF8, FGFR2, FLNA, FN1, FOXH1, FOXP1, FUZ, GATA4, GJA1, HAND1, HAND2, HAS2, HHEX, HIF1A, HOXA1, HOXA3, HSPG2, IFT140, IFT172, IFT88, ISL1, JUN, KCNH2, LEFTY1, LRP1,
LRP2, LTBP1, MAP2K5, MEGF8, MRTFA, MRTFB, MYL7, NDST1, NF1, NFATC1, NKX2-5, NRP1, NTF3, NTRK3, NXN, PARVA, PATZ1, PAX3, PCSK5, PCSK6, PHC1, PITX2, PKD1, PLXND1, PNN,
POR, RDH10, RXRA, SEC24B, SEMA3C, SIX1, SMAD6, SNX17, SOX11, SOX4, SSR1, TAB1, TBC1D32, TBX1, TBX2, TDG, TFAP2A, TGFB2, TGFBR3, TLL1, VANGL2, VCAN, VEGFA, WDPCP
